Organism: Homo sapiens
Source: DisGeNET, all sources
Class: Neoplastic Process

Score 0.3 or more (163):
EGFR, MIF, STAT3, TGFB1, ACTB, ACTG1, ACTN4, ADCY5, ALCAM, ANXA1, ANXA4, AQP1, RHOA, ATP7B, CCND1, BCL2, BCL2L1, BRCA1, CAPZB, KYAT1, CCNH, SCARB1, CDC42, CDH1, CDK4,
CDS1, CNN3, COL5A1, CSF2, CSF3, CSN2, CSN3, SLC25A10, DBI, DES, DNMT1, DNMT3B, DUSP6, TYMP, S1PR1, EEF1A1, EIF5A, ENO1, EPHX1, ESR1, ESR2, FABP4, ACSL1, EFEMP1, FHIT,
FN1, GATA3, GATM, GGT1, GNAI2, GSS, GSTP1, GSTT1, HBA1, HIF1A, HNRNPA1, HRAS, ID3, ID4, IL6ST, INSIG1, KRAS, KRT5, STMN1, LGALS7, LPL, EPCAM, MDH2, MET, KITLG,
MGP, MT-CO1, MYC, NDN, OXT, PEBP1, FURIN, PDGFA, PGAM1, PGR, ABCB1, PHB1, PIK3R1, PKM, PLAUR, PPARA, PRLR, PSMA4, PSME1, PTBP1, PTEN, PTGS1, PTGS2, PTN, RAN,
RASA1, RASGRF2, RB1, RBP1, RBP4, RCN1, RPL3, RPL6, RPS14, S100A6, SCD, SELENOP, SRSF2, SGK1, SLC12A2, SNCG, SNRPD3, SOD2, SOX9, STAT5A, PRDX2, TF, TGFBR2, THRSP, TKT,
TLE4, TLR4, TP53, TPM3, TRPS1, TSHR, UBE2I, UCP2, VHL, EZR, XDH, YWHAZ, CASK, TP63, VAMP8, URI1, LIN7A, TSC22D1, MPZL1, TP53I3, GDA, MRC2, BASP1, MERTK, SPINT2,
PLK2, CORO1A, PADI4, LY96, NSMF, G0S2, ANGPTL4, LSR, ACKR3, KRT71, TMEM37, TUBB2B, GLYCAM1

Score 0.1 to 0.3 (2):
- H3-3B (H3.3 histone B)
- ATP5IF1 (ATP synthase inhibitory factor subunit 1)

Score below 0.1, mostly text-mined (21):
TWIST1, SPARC, ANXA2, ARSA, CD74, CEACAM5, CTNNB1, HLA-G, IL2RG, CXCL10, ITGA3, KIF22, MUC2, MUC5AC, PDGFRB, MAP2K5, CCL5, SNAI2, VEGFA, FILIP1L, OBP2A

Disease: Carcinomatosis
UMLS: C0205699
